Category: Signaling: lipid: other
Species: Caenorhabditis elegans
Database: WormCat

Genes (8):
gls-1, cpna-3, lmtr-3, C01B10.3, itr-1, Y71G12B.17, vps-15, erl-1
